Organism: Mus musculus
Source: Gene Ontology annotations
Aspect: biological process
Evidence codes: IBA biological aspect of ancestor; IDA direct assay; IEA electronic annotation; IGI genetic interaction; IMP mutant phenotype; ISO sequence orthology; ISS sequence or structural similarity; NAS non-traceable author statement

Genes annotated directly (26):
- Mdh2 (malate dehydrogenase 2, NAD (mitochondrial)): involved in, IDA PMID:35063410; IEA; IBA; ISO
- Ndp (Norrie disease (pseudoglioma) (human)): acts upstream of or within, IMP PMID:30988181
- Idh3b (isocitrate dehydrogenase 3 (NAD+) beta): involved in, IEA; ISO; ISO PMID:28139779; IBA
- Sucla2 (succinate-Coenzyme A ligase, ADP-forming, beta subunit): involved in, IMP PMID:24271779; IEA; IBA; ISO
- 4933405O20Rik (RIKEN cDNA 4933405O20 gene): involved in, IEA; IBA
- Sdhb (succinate dehydrogenase complex, subunit B, iron sulfur (Ip)): involved in, NAS PMID:3003061; IMP PMID:31469588; IEA
- Nit2 (nitrilase family, member 2): acts upstream of, ISO
- L2hgdh (L-2-hydroxyglutarate dehydrogenase): involved in, ISS; IEA; ISO
- Suclg1 (succinate-CoA ligase, GDP-forming, alpha subunit): involved in, IMP PMID:24271779; IBA; IEA; ISO; 1 more
- Dlat (dihydrolipoamide S-acetyltransferase): involved in, ISS
- Idh3a (isocitrate dehydrogenase 3 (NAD+) alpha): involved in, IMP PMID:35985423; IEA; IBA; ISO
- Suclg2 (succinate-Coenzyme A ligase, GDP-forming, beta subunit): involved in, IEA; IBA; ISO; ISO PMID:27484306
- Sdhc (succinate dehydrogenase complex, subunit C, integral membrane protein): involved in, NAS PMID:3003061; IMP PMID:31469588; IEA
- Dlst (dihydrolipoamide S-succinyltransferase): involved in, IMP PMID:19660549; IMP PMID:22169199; IEA; ISS; 2 more
- Idh3g (isocitrate dehydrogenase 3 (NAD+), gamma): involved in, IEA; IBA; ISO; ISO PMID:28139779
- Ogdh (oxoglutarate (alpha-ketoglutarate) dehydrogenase (lipoamide)): involved in, IMP PMID:19660549; IMP PMID:22169199; IBA
- Sdhd (succinate dehydrogenase complex, subunit D, integral membrane protein): involved in, NAS PMID:3003061; IMP PMID:31469588; IBA; IEA; 1 more
- Cs (citrate synthase): involved in, IEA; IBA
- Csl (citrate synthase like): involved in, IEA
- Fh1 (fumarate hydratase 1): involved in, IMP PMID:22405071; IEA; IBA
- Ogdhl (oxoglutarate dehydrogenase-like): involved in, ISO
- Kdg4 (alpha-ketoglutarate dehydrogenase subunit 4): involved in, IMP PMID:25165143
- Aco2 (aconitase 2, mitochondrial): acts upstream of or within, ISO | involved in, IGI with Cs PMID:32212192; IEA; IBA
- Dld (dihydrolipoamide dehydrogenase): involved in, IMP PMID:15356189
- Sdha (succinate dehydrogenase complex, subunit A, flavoprotein (Fp)): involved in, NAS PMID:3003061; IMP PMID:31469588; IEA
- Col6a1 (collagen, type VI, alpha 1): acts upstream of or within, IMP PMID:23437220

Genes annotated directly: involved in, IBA (5):
- Sdhaf2 (succinate dehydrogenase complex assembly factor 2)
- Idh2 (isocitrate dehydrogenase 2 (NADP+), mitochondrial)
- Mdh1 (malate dehydrogenase 1, NAD (soluble))
- Idh1 (isocitrate dehydrogenase 1 (NADP+), soluble)
- Mdh1b (malate dehydrogenase 1B, NAD (soluble))

Complexes and other annotated entities (1):
- Mitochondrial respiratory chain complex II: involved in, NAS PMID:3003061

GO term: tricarboxylic acid cycle
A nearly universal metabolic pathway in which the acetyl group of acetyl coenzyme A is effectively oxidized to two CO2 and four pairs of electrons are transferred to coenzymes. The acetyl group combines with oxaloacetate to form citrate, which undergoes successive transformations to isocitrate, 2-oxoglutarate, succinyl-CoA, succinate, fumarate, malate, and oxaloacetate again, thus completing the cycle. In eukaryotes the tricarboxylic acid is confined to the mitochondria. See also glyoxylate cycle.
Identifier: GO:0006099
Synonyms: citric acid cycle; Krebs cycle; oxidative TCA cycle; TCA cycle
Parent terms: is a primary metabolic process; part of aerobic respiration
Child terms with annotated genes: 2-oxoglutarate decarboxylation to succinyl-CoA (3)
